HOXA10 (homeobox A10)
Homo sapiens, ChEA3 tissue library, innate immunity

Content: genes co-expressed with the factor in samples of this tissue

Co-expressed genes (300):
RP11-578F21.10, GOLGA8N, HOXA13, AC055876.1, BOD1L2, GOLGA8M, GOLGA8R, HOXA9, GLO1, HOXA11, CLEC2A, HOXC5, ADGRA2, H3C2, RP11-12A20.6, RP11-555K2.2, HOXC10, HOXC4, ERLIN1, H3C3, GFI1, UROC1, CLEC2B, CAB39L, H2BC13,
BMI1, RP11-578F21.13, LYST, PDCD6IPP2, IRX3, RP11-382B18.5, CTSG, MCIDAS, MYB, PDK1, PDYN, H2AC13, H2BC17, RAB44, GOLGA8J, PPARGC1A, COX8C, AC159540.14, HOXA3, CYP11B1, RNF220, KRT18P60, NDUFB4P6, CTD-2566J3.2, UHRF2P1,
H3C10, H2AC11, ANKRD27, PRB4, ANKRD28, PRTG, CCDC136, FDFT1, H2BC7, S100P, H2BC11, AFF2, H3C15, H3C14, SETDB2, RP11-162G10.1, HOXC6, MKRN5P, MEIS1, ZNHIT1P1, TMEM247, CLTCL1, ANKRD30BL, H3C7, H2BC5,
RP11-134N8.2, ANKRD36C, CCDC144A, COMMD3, RP11-815J4.6, NXF3, LL0XNC01-73E8.1, ZNF318, CCDC15, SLC25A12, SLC26A9, AL590762.10, PAQR6, RP3-431A14.4, AZU1, MYCBP2, PRB2, CUL7, SNRPGP14, STAR, OR52B4, H4C11, RP11-578F21.6, CCDC144BP, DENND3,
VCX3A, CEP152, H2AC17, MRPL42P6, H2AC21, RPL23AP17, GALK2, TSC22D3, ACP4, H2AC4, ACKR5, RAB37, GOLGA8Q, ATP8B4, CTD-2540L5.9, SOHLH2, CTB-52I2.4, MAP7D3, ARHGAP11A, HOXA6, UNC79, TAX1BP1, H2BC4, TMC3, RP11-534P19.1,
USP32P1, ACSS1, KIF28P, RP11-632K20.7, H4C2, CUL9, CTD-2010I16.1, RP11-332E19.1, UBR2, KIZ, AC104058.1, VPS13A, SPAG6, DHCR7, HERC2P9, ARHGAP8, MSRB3, RLIM, FBXO9, ANKRD36, STRCP1, H2AC12, H2BC14, MST1, NKTR,
ESYT2, LMO1, LAMP5, RP11-30B1.1, FBXO10, FLI1, KLC4, LINC03040, GML, CEP192, ATP8B3, CICP4, HPS4, STK35, FAM27E3, SUGP2, TGM5, PRB3, MYSM1, PHF3, EDEM3, NSMAF, PIWIL4, TLN2, VPS13C,
SLC15A2, SNRPEP9, ZNF33BP1, XK, RP11-75A9.3, EIF4E3, FANCB, INSR, SORL1, ZBED6, MAPK12, H2BC3, ARIH1, CREB3L2, TNN, TRPM7, MID1IP1, RP11-568G11.4, RAB27B, AK2, RP11-403E24.1, OLA1, TIGD1, DIAPH2, MST1P2,
GOLGA8S, SRSF11, ZDHHC20P1, CTC-432M15.3, TAF1, STARD9, DCST2, CDCA7L, ELOA3P, H4C8, ARMH1, SMAD3, TPP2, RNF39, ALX4, SYCP2, STXBP5L, BNIP3P42, WHAMMP2, PRSS37, CCNG1, KCNJ13, KBTBD11, PTAR1, NT5DC3,
H2BC21, H4C9, NBPF9, NRXN3, MSH5, QTGAL, SHPRH, ZC3H11A, KLRF2, SLC17A9, SNHG32, RP11-1023L17.2, CCDC14, FOXN4, DLX1, RPS12P31, VCX, DDX3P1, GOLGA2P3Y, AC079448.1, RP11-12A20.4, RP11-439E19.6, RP11-312P21.2, ZNF518A, SCMH1,
DTWD1, ANAPC1, MTR, STAG2, DNM1P46, ALDH18A1, PHACTR3, CST7, RFX7, ZNF101P2, AC018712.2, SMC1B, C3orf80, H2BC9, RP4-814D15.1, RUSF1, H4C5, PDS5A, USP48, TBC1D20, RPL4, GPR79P, H3C13, HMBOX1, HERC1,
PXK, RP11-329J18.4, PHKA2, ICE2, ELOA3BP, HERC2, AC003989.3, RBM44, DNHD1, ACSS2, PPP3R1, RP11-219A15.1, MARCKSL1P1, ZNF133, H4C1, H1-2, WNT8B, KCNN2, DKKL1, SMG1P3, TPX2, L3MBTL1, DYNC1I2, NBAS, IRF2BP2
